GO term: 3-hydroxy-2-methylbutyryl-CoA dehydrogenase activity
Species: Drosophila melanogaster
Database: Gene Ontology annotations
Description: Catalysis of the reaction: NAD+ + 2-methyl-3-hydroxybutyryl-CoA = NADH + H+ + 2-methylaceto-acetyl-CoA.
Identifier: GO:0047015
Parent terms: is a oxidoreductase activity, acting on the CH-OH group of donors, NAD or NADP as acceptor
Aspect: molecular function
Evidence codes: ISS sequence or structural similarity

Genes annotated directly (1):
- scu (scully): enables, ISS
